Organism: Sus scrofa
Source: Gene Ontology annotations
Aspect: biological process
Evidence codes: IBA biological aspect of ancestor; IEA electronic annotation; ISS sequence or structural similarity

Genes annotated directly (2):
- KCNB1 (potassium voltage-gated channel subfamily B member 1): involved in, IBA; IEA; ISS
- KCND2 (potassium voltage-gated channel subfamily D member 2): involved in, IBA; IEA

Genes annotated directly: involved in, IBA (25):
GNA11, GNA15, KCNA1, KCNA10, KCNA3, KCNA4, KCNA6, KCNA7, KCNB2, KCNC1, KCNC2, KCNC3, KCNC4, KCND1, KCNF1, KCNG1, KCNG2, KCNG3, KCNG4, KCNQ3, KCNS1, KCNS2, KCNV1, KCNV2, LOC100620627

Genes annotated directly: involved in, IEA (5):
AKAP6, KCNMB2, KCNMB3, KCNMB4, SCN11A

Further genes annotated to more specific terms (40):
ANK2, ASIC5, CACNA1A, CACNA1B, CACNA1C, CACNA1D, CACNA1F, CACNA1G, CACNA1I, CACNA2D1, CDK5RAP1, CHRNA1, CNTNAP1, HCN4, KCNE1, KCNE2, KCNE4, KCNE5, KCNH2, KCNJ2, KCNJ5, KCNJ8, KCNMB1, KCNQ1, MTOR,
NPR2, PKP2, SCN10A, SCN1B, SCN2A, SCN2B, SCN3A, SCN3B, SCN4A, SCN4B, SCN5A, SCN8A, SCN9A, TRPM4, YWHAH

GO term: action potential
A process in which membrane potential cycles through a depolarizing spike, triggered in response to depolarization above some threshold, followed by repolarization. This cycle is driven by the flow of ions through various voltage gated channels with different thresholds and ion specificities.
Identifier: GO:0001508
Parent terms: is a regulation of membrane potential
Child terms with annotated genes: neuronal action potential (15); cardiac muscle cell action potential (23); membrane depolarization during action potential (24); membrane repolarization during action potential (11); action potential propagation (1); action potential initiation (1); regulation of skeletal muscle contraction by action potential (1)
